Organism: Homo sapiens
Source: ChEA3 tissue library, innate immunity
Content: genes co-expressed with the factor in samples of this tissue

Co-expressed genes (300):
MACC1 ACVR1C RP11-189G24.2 E2F3P1 ATP6V1G1P4 PDE7A CLIC5 DNAJC5B RP4-641G12.3 TNFSF18 TNFSF4 AC011816.1 AC121251.1 TNFSF10 RP1-145M24.1 RP11-686D22.10 AP001342.1 EXOSC9 NRIP1 TASL CDKAL1 XX-FW81066F1.2 RP11-712L6.8 DOP1A SACK1A
NT5C3A RP11-582E3.4 TLR7 MRGPRX2 HPRT1P1 USP25 ZNF354B MS4A12 CYP2J2 CLEC2D P2RY10 SPATA24 AC018634.9 MARK3P1 RPL7P51 FYTTD1 IFI44L OR52N4 RPL21P119 RP11-717K11.2 C21orf91 TOMM20P2 ARHGEF3 CERS6 RPL9P33
NOC3L SMPX IKZF2 SDHCP3 THAP12P7 RP11-75L1.2 DUSP5 CBY2 CYCSP23 HSPE1P28 LMNB1 PROB1 STAMBPL1 GUCY1A1 RP11-797J4.1 FAM13B SAMD13 CASP3 MALT1 PIK3CG PAIP1 PSMA2 TMCC3 CDR2 ZNF256
GRSF1 TRHR STEEP1 FAM162B RP11-201O14.2 TAS2R15P GLRX5 IFNLR1 ZDHHC4P1 RAB29 NGLY1 AVEN CLECL1 JADE3 RP5-937E21.8 HRNR ZNF227 OR52N3P SMU1 KCTD19 MX1 SUB1 DNAH12 CD2AP STAT1
L3MBTL3 OFD1 RP11-95I19.2 RP11-463D19.2 PLLP SYCP2L HIGD1A ITCH SEC61B NUDCD1 IFNNP RP11-673E1.3 ENDOD1 RP11-89K10.2 TRIM22 RP11-177N22.2 ZNF551 OR3A2 FAM217A CEP192 C8orf48 MNAT1 AC018755.16 XPNPEP1 KDM4D
B3GNT2 OR52P1 DTX3L TTI2 SAMD9L ZNF852 ZNF75A IQCB1 RP11-15H20.8 ZNF132 ZNF484 BTAF1 ZPBP KDM5A AC084219.2 RPL23AP1 RABGAP1L H2BC3 ASB7 RAB9A RNF144B CTHRC1P1 AC002553.4 PHKA1 GALNT3
SUPT3H EAF2 SIDT1 RP11-338O1.3 IMMP1LP2 MYL12A AIMP1P2 LZTFL1 AC007919.18 NCOA3 LNPEP FRRS1 RAP1GDS1 LY75-CD302 BCL2 XRCC5 ZNF790 MTMR1 USP15 ATP11C CALCRL ZDHHC13 IGHV3-36 RP11-192M23.1 BZW1P2
WAPL TRANK1 USP9YP33 SMIM14 TUBAL3 RP11-161H23.10 GPN3P1 ANXA10 RP11-1180F24.3 ZNF416 RP11-753B7.2 BCL2L14 HMGN1P12 IL18RAP SNX18P5 PNRC2 ATP11B CTD-2547E10.6 TBC1D4 IFI27 RP11-74B21.1 ZNF519P4 EIF2S1 FTLP12 EDEM1
IFIT3 SLFN12 BCRP5 B4GALT6 CTC-287O8.1 DDX11L8 RP11-487E1.2 SCLT1 RP1-232L24.2 ZNF92 SLFN12L H2AC21 DBIP1 RP1-232L24.1 SPDYE13 CDY4P ASF1A AC114755.5 HMGB1P17 FCHSD2 SNRPGP4 WDR49 SP100 H4C11 MAP2K6
CTBP2P6 RP11-291H24.1 GTF2E2 H4C13 DAP3P2 RP11-466G12.3 RMC1 SSTR3 H2BC4 SRBD1 ZNF543 IFIT5 RP11-163O19.8 PIBF1 PPEF2 RPL36P18 RP11-453E17.3 RP11-75A9.3 RP11-613F22.6 ZNF680 EPB41 CTD-2503O16.3 RP11-198M15.1 MYOT OR52E4
H2BC18 CTD-2555K7.1 BZW1 ZNF880 RP11-183C12.1 PLAC8 SLC37A1 SP4 RP11-1094M14.7 EPSTI1 SHISA3 KCTD14 RP11-281P11.1 ABCD2 CTB-152G17.4 RP11-471J7.1 ZSCAN16 RPL31P58 MAN1A1 GABPB1 RIOK2 ZBTB33 COPS4 CTD-2057J6.2 STAT2
AC103563.2 AC005786.3 RP11-10F11.4 RP11-173A8.2 CTD-2561J22.2 ZNF600 RP4-814D15.1 ATP6V0A2 ZNF736 VPS54 SETX ERLN ADD3 ZNF761 RP11-34H11.6 POC5 NRAS OR52B5P SKIC3 RP11-326L9.2 INHBC SERPINB9 RP11-1396O13.14 ERH ABCD1P4

Transcription factor: ZNF727 (zinc finger protein 727)
